ZIRAM
Homo sapiens, DGIdb

Targets (13):
- MAPK1 (mitogen-activated protein kinase 1): DTC
- TDP1 (tyrosyl-DNA phosphodiesterase 1): DTC
- KCNH2 (potassium voltage-gated channel subfamily H member 2): DTC
- VDR (vitamin D receptor): DTC
- RORC (RAR related orphan receptor C): DTC
- ALDH1A1 (aldehyde dehydrogenase 1 family member A1): DTC
- HSD17B10 (hydroxysteroid 17-beta dehydrogenase 10): DTC
- ALOX15 (arachidonate 15-lipoxygenase): DTC
- PPARD (peroxisome proliferator activated receptor delta): DTC
- AR (androgen receptor): DTC
- TP53 (tumor protein p53): DTC
- ESR1 (estrogen receptor 1): DTC
- THRB (thyroid hormone receptor beta): DTC
